# Desipramine

Organism: Homo sapiens
Source: Harmonizome dataset HMDB Metabolites of Enzymes
Set type: metabolite
Association: protein-metabolite associations by manual literature curation
Measurement: association by literature curation

A dibenzoazepine consisting of 10,11-dihydro-5H-dibenzo[b,f]azepine substituted on nitrogen with a 3-(methylamino)propyl group. (Chemical Entities of Biological Interest Ontology, CHEBI_47781)

Genes (27):
CYP2B6, ABCB1, CYP3A4, SLC22A4, SLC22A2, CYP2D6, CYP2C18, CYP2E1, SLC6A2, SLC22A5, SLC22A3, CHRM4, CYP2A6, CHRM1, SLC22A1, CHRM3, SLC6A4, HRH1, CYP2C19, CHRM5, ADRB2, SMPD1, HTR2A, CHRM2, ADRA1A,
CYP1A2, ADRB1

Link: http://www.hmdb.ca/metabolites/HMDB15282
